TG(14:0/24:0/20:3n6)
Homo sapiens, Harmonizome dataset HMDB Metabolites of Enzymes

Link: http://www.hmdb.ca/metabolites/HMDB42259
Set type: metabolite
Association: protein-metabolite associations by manual literature curation
Measurement: association by literature curation

Genes (34):
APOA1, APOA4, APOA5, APOB, APOC3, APOE, CD36, CEL, CES1, CETP, CPT1A, CPT1B, CPT2, DGAT1, DGAT2, LIPA, LIPC, LIPE, LIPF, LIPG, LPL, MGLL, MOGAT1, MOGAT2, MOGAT3,
MTTP, P4HB, PLB1, PNLIP, PNLIPRP1, PNLIPRP2, PNPLA3, PNPLA4, SLC27A1
